Organism: Homo sapiens
Source: ChEA3 tissue library, all tissues
Content: genes co-expressed with the factor in samples of this tissue

Co-expressed genes (300):
ZBTB8A, TCF23, RP11-307A17.2, C5AR2, NANOG, CNR2, ZNF674, ZBTB8B, RP11-15G8.1, RP11-229P13.2, USHBP1, OPA3, NLRP12, SLC24A4, SAG, CTD-2521M24.4, HCAR1, ZNF729, STMND1, TMEM266, C2orf92, GTF2IP7, CRX, YWHAQP5, RP11-617J18.1,
RP3-499B10.3, CA5A, ZNF716, VWA5B1, AC019109.1, ATP1A4, PKD1L2, TSLIG3C, KCNG4, RPLP0P2, RP11-566K19.12, CFAP97D1, CMB9-22P13.1, ZNF726, STRC, PLIN5, MPV17L, MARCKSL1P2, ZNF70, AP4S1, TRIM73, ADGRD2, ZNF665, FCAR, FAM221A,
VN1R87P, P2RX5-TAX1BP3, ZNF793, TMEM213, AC016712.1, FGF4, MORN3, OPRD1, SPINK9, NANOGP8, C1orf167, ZNF713, ZNF99, AC010287.1, POLN, AMD1P4, RPS6KA5, OLA1P2, MOGAT3, AC073065.3, FOXL2NB, TMPRSS11BNL, SLC25A45, RP11-44F14.1, OLA1P3,
SLC9A4, CYP3A43, CATSPERG, APOBEC3D, C6orf141, DOCK8-AS1, HERC2P5, OTUD6A, CFAP92, TMEM192, MCF2L2, NPFFR1, AP006285.1, AP006285.2, LY6G5C, FAAP24, EFCAB11, ADRA1A, CTC-281F24.3, HERC2P8, ZNF843, LRMDA, OR7D2, CYP27C1, BCAS4,
ZNF382, CLN3, GEMIN6, ZNF557, TRIML2, RP11-2I17.1, ZNF506, BNIP3P37, RP5-961K14.2, RP11-346I3.2, ZNF556, GABPB2, IDO2, TMEM52B, C15orf40, RP11-10O17.1, RP11-111M22.2, TMEM236, RP5-1000K24.2, MTND4P30, FRMPD1, F2RL3, LILRA2, RP11-44D5.1, KLHL33,
SLC26A8, EBPL, SEC14L6, C2orf81, IHO1, ZBTB25, RP11-628J14.1, MEFV, ZNF875, NANOGP1, RP11-804M7.1, AL354828.2, PDE6A, CEACAM22P, AC110926.4, TSLIG1, ADAM29, SPACA6, HINFP, UNGP1, PSPN, DAPK2, RP11-515E23.1, FBXO6, TSPAN10,
TCEANC, PCDHB1, RP11-265D19.6, CABP4, PCDHGB8P, RP11-586D19.1, ZNF347, ZNF835, FRMPD3, ZNF283, RASGRP4, ATP5MC2P4, DISP2, DHODH, INGX, ZNF554, ACOXL, RILPL1, SLC35E3, AC156455.2, PGBD4, ZNF396, IL12RB1, FAM124A, IZUMO2,
CIBAR1P2, SHE, RSKR, RP1-34L19.1, MANSC1, FBXO48, ASB18, FAM227A, GTF2IRD2, LHFPL5, PRSS27, ACBD7, ATP8B3, ZNF891, SLC25A16, PCDHA9, ZNF90P3, TMEM105, CTB-167G5.6, CRPPA, WDPCP, ASPA, RPS8P10, PLA2G2C, MARVELD3,
ZNF626, DDX50P1, HOGA1, ZNF527, CCNB3P1, BNIP3P28, ZNF383, USP8, SLC5A5, TRIM72, ZNF26, GPR155, RP11-399E6.2, KCNA7, RP11-362F19.2, TCEANC2, BCL2L15, NRDE2, MIXL1, SHOX, ZNF969P, KRTAP9-6, AC111200.2, CATSPERB, CTD-2206N4.4,
ZNG1E, XKR9, CDKL5, ZNF442, CYB5R5, EXD1, HRH4, CTD-2547L16.3, PLA2G4C, RP11-809N15.3, RP11-153M7.3, SUZ12P1, LRRC74B, AC012454.4, RP5-1198O20.5, RP11-339B9.1, PRR19, MKRN9P, TRMT10B, RP11-648O15.1, LDHBP1, KB-1980E6.2, COX20P1, RIC3, RP11-1016B18.1,
CATIP, HELB, CTC-543D15.1, TAF8, GSDMA, NMNAT1, ZNF774, LRTM1, Z97634.3, KCNMB1, GLB1L3, DMC1, NXNL2, CEP43, ZNF385C, C9orf85, METTL8, PLD5, STPG1, MARVELD2, CATSPER2, PRSS40A, EIF3EP2, RP11-570L14.1, ABHD1,
RP11-492D6.3, FER1L5, LRRC57, CCDC30, MTFMT, C4orf36, RP11-390M11.1, NEK5, NUGGC, HAP1, PPP5D1P, PLEKHM1P1, ZNF19, DPPA2, NOS2P3, PAAF1, ZNF426, RP11-791G16.2, AC074019.2, RP1-217P22.2, AC009474.2, PDE4C, PDZD7, MRPS17P1, RP11-286N22.8

Transcription factor: VENTX (VENT homeobox)
